Monocyte, Ascending aorta
Mus musculus, CellMarker 2.0

Cell Ontology: CL:0000576
Papers: Vascular Smooth Muscle Cell Subpopulations and Neointimal Formation in Mouse Models of Elastin Insufficiency. Arteriosclerosis, thrombosis, and vascular biology 2021 (PMID 34587758)
Tissue: Ascending aorta
Condition: normal

Marker genes (3):
- Ccr2 (C-C motif chemokine receptor 2): experiment (PMID 34587758)
- Cybb (cytochrome b-245, beta polypeptide): experiment (PMID 34587758)
- Il1b (interleukin 1 beta): experiment (PMID 34587758)
